# FLYWCH1 (FLYWCH-type zinc finger 1)

Organism: Homo sapiens
Source: ChEA3 tissue library, osteoblast
Content: genes co-expressed with the factor in samples of this tissue

Co-expressed genes (300):
EME2 MAPK8IP3 SPPL2B NPIPA1 CCDC154 RHBDF1 PKD1P1 MICALL2 PKD1P6 NDST2 ACCS NSUN5P1 GBA1LP IDUA MYL5 MZF1 AP000347.2 SIRT7 TECPR1 D2HGDH PABPC1L GLI4 FAM156A LIME1 MAST2
ACAD10 LZTR1 AP1G2 PLXNB2 RP11-958N24.1 CH17-5A7.1 FADS3 SLC25A37 ABCC10 TNK2 CLCN7 RP11-206L10.2 MAMDC4 DYNLT4 TEPSIN HCN3 ZNF767P DGKQ MRNIP ZGLP1 GTF2IP20 PLK3 TUBGCP6 HOOK2 ARHGAP27
NBR2 LCNL1 LENG8 SLC49A3 RSRP1 WASH5P WASH6P CATSPERH ZSWIM8 GTPBP2 PACS2 BTBD19 ECHDC2 ZNF862 RP11-34P13.15 ZNF692 CROCC PKD1 FAM193B INTS3 CALCOCO1 CCDC78 ZNF276 SLC12A4 TBC1D3L
LAT DMWD PILRB LCAT ABCC3 ZNF316 TEN1-CDK3 CTD-2287O16.1 RP4-800G7.2 FLCN STK11IP RP13-104F24.3 MAN2C1 CLK2 SH2B1 CLDN15 WASH2P ZNF783 TMEM63A EZH1 VARS2 LLNLF-173C4.1 VPS9D1 SLC38A10 FAM157A
RP11-309L24.4 GCNA HDAC10 TRPV1 AC009060.2 RECQL5 NBPF11 MST1P2 THTPA PLXNA1 YJU2B ACAD8 HSF4 AGAP6 QRICH2 DNASE1L2 OGFOD2 AC138969.4 RP4-583P15.15 FHIP2B INPPL1 ZSCAN18 INF2 TTC21A TMEM150A
AP000347.4 MMP11 ITPR3 PLXNA3 TTLL3 GIGYF1 SYNE4 SPTBN5 FBXL8 RP1-241P17.4 RPL32P3 ULK3 MED15P6 MRC2 CLBA1 AKAP17A SLC26A10P RP11-1212A22.4 SMG1P7 FHIP1B HLA-DRB5 DTX3 STX16 RP13-104F24.1 LRP10
CCNL2 MST1 PHLDB1 AJM1 HAGHL APOL1 FCHSD1 AP5Z1 PRCD ANKZF1 MBD1 KHDC4 AHSA2P EP400P1 NF1P4 HEMK1 RP11-574K11.31 ARSA ANKRD13D RP11-5A19.5 HERC2P3 AL589743.1 CHKB SPRR2D MROH1
SAMD4B SPP1 PHYKPL TRPM4 DENND6B YJEFN3 TRIM66 SNRNP70 MCOLN3 C3orf80 ZBTB48 CCN6 HLA-DRB1 ANKS3 CATSPERQ NXF1 LEMD2 ZMIZ2 RABL2B RBCK1 FAM231D LUC7L MXRA8 GABBR1 KIFC2
NPDC1 XAF1 NADSYN1 ASIC3 TMEM234 ALS2CL ZFTRAF1 TMEM175 STAG3L2 CYBC1 IBSP POMT2 ENGASE SFSWAP IKBKB KLC1 DXO MIB2 ACIN1 HLA-DRB7 AGAP5 STK36 GARIN1A MKNK1 HLA-DRB8
SDF4 PLA2G6 NEURL4 GAS7 OGT AC114755.4 CC2D1A MTHFSD AC136352.3 KHNYN UBE2G2 ROBO3 DNM1P33 NBPF15 SPAG17 MXRA5 SLC2A11 KATNIP PRELID3A TP53I13 ARHGEF10L RP5-966M1.6 GPT ELMOD3 CCDC9B
GS1-393G12.13 RP11-291L22.9 RP11-747H12.4 AC255093.2 NAT9 MATCAP1 NCKAP5L TAF1C RBM22P3 SUPT7L CDK20 MED15P1 CEP164 RP1-200G19.1 TREH ZNF600 LZTS2 GSAP SGSM3 CSAD ZNF335 CYTH2 RPSAP11 SPATA20 SLC22A15
FERD3L MAU2 CBARP HERC2P9 RHBDL1 RP11-803A13.1 CCDC17 APBB3 CD74 SLC39A13 RP11-536C10.19 NBEAP3 MBD6 CDK5RAP3 DNHD1 NAGLU AC234582.1 NLRC5 MOGS PLA2G5 FRG1GP CEP170B NISCH ZNF117 SNORC
